NINTEDANIB ESYLATE
Homo sapiens, Harmonizome dataset DGIdb Drug Targets 2026

Link: https://dgidb.org/results?searchType=drug&searchTerms=NINTEDANIB ESYLATE
Set type: drug
Association: protein-drug associations by data aggregation and curation
Measurement: association by data aggregation

Genes (17):
DSP, CFLAR, HLA-C, LATS1, FGFR3, FGFR2, PDGFRA, FGFR1, PDGFRB, FLT4, FLT1, KDR, FGFR4, AKT1, KIT, RET, PIK3CA
